Set: abnormal double-positive t cell morphology
Species: Mus musculus (genes given as human orthologs)
Database: Harmonizome dataset MPO Gene-Phenotype Associations
Description: any anomaly of the subset of T cells found in the thymus that express both CD4 and CD8 (Mammalian Phenotype Ontology, MP_0002408)
Link: http://www.informatics.jax.org/searches/Phat.cgi?id=MP:0002408
Set type: phenotype
Association: gene-phenotype associations from phenotyping studies of knockout mice
Measurement: association by various assays depending on phenotype

Genes (125):
AFF1, ARID5B, ATM, BCL10, BCL11B, BCL2, BCL2L11, BHLHE40, CACNB4, CADM1, CBFB, CCND3, CCR6, CCR9, CD247, CD3E, CD4, CD40LG, CD5, CD5L, CD7, CD79A, CD8A, CD8B, CDK6,
CDKN2A, CIITA, COL10A1, COMMD3-BMI1, CTLA4, CTSD, CTSE, CUX1, CXCR4, CYLD, DCK, DCLRE1C, DNMT3B, E2F1, E2F4, ESR1, ETS1, EWSR1, FOS, FOXN1, FOXP3, GATA3, HAX1, HIVEP3, HTRA2,
ID3, IKZF1, IL2, IL2RB, IL2RG, IL6ST, IL7R, IRF1, ITPKB, KITLG, KLF13, KMT2E, LAMA2, LAT, LCK, LCP2, LIG4, MCL1, MDM2, MMP19, MSI2, MTOR, NCAPH2, NCKAP1L, NFATC1,
NFKB2, NFKBIA, NLK, PARL, PAX1, PLA2G6, PNP, PRKCH, PRKDC, PSME3, PTCRA, PTPN2, PTPN22, PTPRC, RAG1, RAG2, RASGRP1, RELA, RHOH, RNF8, RORC, RUNX1, RUNX3, RUVBL2, SASH3,
SGPL1, SIRT6, SIT1, SLA, SLC39A3, SPI1, ST14, STK17B, TCF12, TCF3, TCF7, TDP2, THEMIS, TNFSF12, TPP2, TRAF2, TRAF3, TWSG1, VAV1, WAS, XRCC6, ZAP70, ZBTB1, ZBTB7B, ZEB1
